# BIIB-015

Organism: Homo sapiens
Source: Harmonizome dataset DGIdb Drug Targets 2026
Set type: drug
Association: protein-drug associations by data aggregation and curation
Measurement: association by data aggregation

Genes (16):
- CRIPTO (cripto, EGF-CFC family member)
- TUBB2B (tubulin beta 2B class IIb)
- TUBA3E (tubulin alpha 3e)
- TUBA3C (tubulin alpha 3c)
- TUBB4A (tubulin beta 4A class IVa)
- TUBA4A (tubulin alpha 4a)
- TUBB3 (tubulin beta 3 class III)
- TUBB6 (tubulin beta 6 class V)
- TUBB8 (tubulin beta 8 class VIII)
- TUBA1B (tubulin alpha 1b)
- TUBA1C (tubulin alpha 1c)
- TUBB4B (tubulin beta 4B class IVb)
- TUBA1A (tubulin alpha 1a)
- TUBB2A (tubulin beta 2A class IIa)
- TUBB1 (tubulin beta 1 class VI)
- TUBB (tubulin beta class I)

Link: https://dgidb.org/results?searchType=drug&searchTerms=BIIB-015
